Mas-related G protein-coupled receptor family
Homo sapiens, Harmonizome dataset InterPro Predicted Protein Domain Annotations

Link: https://www.ebi.ac.uk/interpro/entry/IPR026234
Set type: protein domain
Association: protein-protein domain associations by sequence similarity to domain signatures
Measurement: association by computational motif search

Genes (11):
- GPR152 (G protein-coupled receptor 152)
- MAS1 (MAS1 proto-oncogene, G protein-coupled receptor)
- MAS1L (MAS1 proto-oncogene like, G protein-coupled receptor)
- MRGPRD (MAS related GPR family member D)
- MRGPRE (MAS related GPR family member E)
- MRGPRF (MAS related GPR family member F)
- MRGPRG (MAS related GPR family member G)
- MRGPRX1 (MAS related GPR family member X1)
- MRGPRX2 (MAS related GPR family member X2)
- MRGPRX3 (MAS related GPR family member X3)
- MRGPRX4 (MAS related GPR family member X4)
